Curated Gene Ontology annotations of one organism
Evidence codes: ISS sequence or structural similarity

NAD binding (molecular function, GO:0051287)
- gap (Glyceraldehyde-3-phosphate dehydrogenase): enables, ISS

glutamine synthetase activity (molecular function, GO:0004356)
- glnA (Glutamine synthetase): enables, ISS

glyceraldehyde-3-phosphate dehydrogenase (NAD+) (phosphorylating) activity (molecular function, GO:0004365)
- gap: enables, ISS

cytoplasm (cellular component, GO:0005737)
- glnA: located in, ISS

Organism: Lactobacillus delbrueckii subsp. bulgaricus
